Organism: Homo sapiens
Source: ChEA3, Enrichr query co-occurrence library
Content: the 300 genes that most often appear with the factor in gene lists submitted for enrichment analysis

Co-occurring genes (298):
EGR1, NCOA3, PDPK1, LCOR, CHD6, LRIG1, ZNF292, KLHL24, BRWD1, FZD9, FEM1C, ATM, ATRX, ZNF12, PIK3R1, ZNF148, CTDSP2, ZFP30, NBEA, NR3C1, MELTF, PHF3, HOOK2, ZNF420, ZNF614,
ZNF136, BAZ2B, SACS, EFNA2, NIPBL, ERCC6L2, RFX7, ZNF84, ZNF160, ZNF654, CREBRF, ZKSCAN1, ZNF616, ZNF721, EPC2, CCNG2, FAM13B, RFX3, RSBN1, ARID2, ZNF644, PDS5B, TSC22D1, HHAT, PRKACB,
ZNF260, SP4, TOGARAM1, ZNF248, ZNF268, CEP68, ZFP37, ZNF184, ZNF615, ZNF254, RANBP2, GNPDA1, ARID4B, ZNF91, ZNF43, ZNF189, ABCA5, DPYSL2, AURKB, BHLHE40, CHD9, ZBTB41, HOOK1, SMARCAD1, BBX,
ZNF33A, ZNF14, ZNF10, ZNF302, KLF12, PGAP1, DHX8, ARHGAP5, SMAD4, VPS13A, ZNF529, CEP350, SLC39A10, SETX, INSL6, SMC2, KMT2C, KMT2A, ZNF606, ZNF776, POLR1G, SENP7, ZNF430, SERPINB8, CNOT6L,
JMJD1C, ARID4A, JMY, AKAP11, KBTBD7, RICTOR, B4GALT6, ZBTB6, BCLAF1, ANKRD12, ZNF480, ZNF678, ZNF484, MBD5, ZBTB10, RAD50, B3GNT2, TTC33, YPEL1, ZNF24, ZNF571, ZNF253, ZNF813, PBX1, ZFP14,
NF1, MIER3, CEP192, BBS10, RALGPS2, COLEC11, POLR1B, CASP8AP2, SMG1, PHIP, VPS13C, ZBTB38, TCF7L2, ZNF507, PTP4A3, TMF1, PKN1, TNKS, HELZ, KLHL28, ZNF566, ZNF33B, ZNF493, ZNF680, RO60,
ASH1L, HLTF, BPTF, CBLB, ZNF180, ZNF227, DMXL1, MAN1A2, TXNIP, KDM7A, NPAT, EEA1, EIF4A2, TASOR, ZNF426, TUT4, RORA, ARB2A, SOS1, ZNF45, CREB1, IVNS1ABP, TET2, RUNX1T1, IGF1R,
SNX13, HBP1, CELSR1, APC, ZNF780B, SIRT1, SLC5A3, ZNF675, LANCL1, TTBK2, MAP4K5, ZFP82, NFAT5, SESN1, KAT6B, SRCAP, ZEB1, ZNF431, EPRS1, NR4A2, ADNP, TMEM106B, ATF7IP, CUL5, REV3L,
ZNF594, DST, CDKN2AIP, USP37, RAB3GAP2, AKAP9, ETNK1, MBTD1, EIF2AK2, DCP2, EPC1, PPP1R12A, MAP3K1, ZNF451, ZNF573, BLTP1, PIGU, ATP8A1, FRYL, OSER1, MRTFB, MXI1, KANSL1L, ATOSA, NCOA2,
GDNF, ELF2, RIGI, DMTF1, RBAK, RSF1, TFDP2, CAND1, ZNF780A, ZNF445, KBTBD6, RESF1, ZNF441, POLI, RAB11FIP2, TRIM33, DENND4C, ZMYM1, ZNF638, HERC1, TCF12, HDAC9, ASXL2, LYST, ARRDC3,
IL6ST, NUP58, SLF2, TASOR2, ZNF568, ZNF623, DDR2, PHC3, NAA15, STAG2, OSBPL8, AFF4, DAAM1, SMIM29, MIB1, ZNF562, KPNA5, FAM13A, KRCC1, DDIT4, APPBP2, HECTD1, NR1D2, TTC3, METAP2,
ARHGAP42, ZNF569, ZNF567, ZNF37A, ZNF845, RABGAP1L, HYCC2, NFIA, RBM12B, UBN2, USP47, DENND4A, ZNF711, SLFN5, ZNF197, ZNF791, CCDC186, SYNE2, LPIN1, UBR1, SKIL, PTBP2, CLOCK

Transcription factor: ZNF510 (zinc finger protein 510)
